Disease: Rubinstein Taybi like Syndrome
Species: Rattus norvegicus
Database: Rat Genome Database disease ontology annotations
Identifier: DOID:9005985
Parent terms: is a pterygium; is a Rubinstein-Taybi syndrome; is a syndrome
Evidence codes: ISO sequence orthology

Genes annotated directly (3):
- Kmt2a (lysine methyltransferase 2A): ISO from ClinVar
- Kmt2d (lysine methyltransferase 2D): ISO from ClinVar
- Asxl1 (ASXL transcriptional regulator 1): ISO from ClinVar PMID:16412590
